# ESCRT II complex

Organism: Homo sapiens
Source: Gene Ontology annotations
Aspect: cellular component
Evidence codes: IBA biological aspect of ancestor; IDA direct assay; IEA electronic annotation; IPI physical interaction; TAS traceable author statement

An endosomal sorting complex required for transport and functions downstream of ESCRT I complex. It consists of the class E vacuolar protein sorting (Vps) proteins and is required for the membrane recruitment of ESCRT III complex and binds to ubiquitinated cargoes.

Genes annotated directly (3):
- SNF8 (SNF8 subunit of ESCRT-II): part of, IDA PMID:16973552; IPI PMID:18539118; TAS PMID:20588296; TAS PMID:21118109; 2 more
- VPS25 (vacuolar protein sorting 25 homolog): part of, IDA PMID:16973552; IPI PMID:18539118; TAS PMID:20588296; IEA; 1 more
- VPS36 (vacuolar protein sorting 36 homolog): part of, IDA PMID:16973552; IPI PMID:18539118; TAS PMID:20588296; IEA; 1 more

Identifier: GO:0000814
Parent terms: is a ESCRT complex; is a membrane protein complex; part of endosome membrane
